# regulation of receptor internalization

Organism: Homo sapiens
Source: Gene Ontology annotations
Aspect: biological process
Evidence codes: IBA biological aspect of ancestor; IDA direct assay; IEA electronic annotation; IMP mutant phenotype; ISS sequence or structural similarity

Any process that modulates the frequency, rate or extent of receptor internalization.

Genes annotated directly (6):
- ARAP1 (ArfGAP with RhoGAP domain, ankyrin repeat and PH domain 1): involved in, IMP PMID:18939958
- DKK1 (dickkopf Wnt signaling pathway inhibitor 1): involved in, IDA PMID:17804805
- ARF1 (ARF GTPase 1): involved in, ISS
- RSPO1 (R-spondin 1): involved in, IDA PMID:17804805
- FLOT1 (flotillin 1): involved in, IBA; IEA
- MKLN1 (muskelin 1): involved in, ISS

Further genes annotated to more specific terms (70):
TBC1D5 PLCG2 ARC HAMP MIR199A1 ANKRD13B APP VAC14 PPP3R1 OPHN1 SFRP4 DRD4 NECAB2 GSG1L ARRB1 MDM2 RNF216 NTF3 AHI1 WDR54 WNT3A UBQLN2 VEGFA HPCA APELA
SDCBP USP46 IQSEC2 IQSEC1 PICK1 IQSEC3 NRG1 NUMB ITGB3 HIP1 ATAD1 PCSK9 DLG4 ANKRD13A EFNB2 SELE SUSD4 TAMALIN APLNR RIN3 EGF ANKRD13D FMR1 GREM1 ATXN2
LRPAP1 SYK APLN ANGPT1 SYT17 CD63 MTMR2 USP6 NCDN ARRB2 LPAR1 RABEP1 RALA DRD2 AP2M1 INSR DTNBP1 MAGI2 ANXA2 PIP5K1C

Identifier: GO:0002090
Parent terms: is a regulation of receptor-mediated endocytosis
Regulates: regulates receptor internalization
Child terms with annotated genes: negative regulation of receptor internalization (15); positive regulation of receptor internalization (29); regulation of postsynaptic neurotransmitter receptor internalization (28); regulation of G protein-coupled receptor internalization (6)
